abolished protein localization to cell cortex of cell tip during mitotic interphase
Schizosaccharomyces pombe, PomBase single-locus phenotype annotations

A cell phenotype observed in the vegetative growth phase of the life cycle in which the localization of a protein to the cell cortex of one or both cell tips  does not occur during interphase of the mitotic cell cycle.

Identifier: FYPO:0007031
Synonyms: abolished protein localisation to cell cortex of cell tip during mitotic interphase; abolished protein localization to cell cortex of cell tip during interphase of mitotic cell cycle; abolished protein localization to cell tip cortex during mitotic interphase; protein localization to cell cortex of cell tip abolished during mitotic interphase
Parent terms: is a abolished protein localization to cell cortex of cell tip during vegetative growth; is a abnormal protein localization to cell cortex of cell tip during vegetative growth

Genes whose perturbation gives this phenotype (1):
- fic1 (contractile ring-membrane anchor Fic1): fic1-C (partial_amino_acid_deletion, Not assayed or wild type, microscopy) PMID:23093943
